Organism: Homo sapiens
Source: Enrichr library TargetScan microRNA 2017
Set type: predicted targets of a microRNA
Resource: http://www.targetscan.org/

Genes (1950):
AAK1, AARD, ABCA8, ABCA9, ABCD3, ABCF1, ABCG4, ABHD13, ABHD2, ABHD5, ABL2, ABLIM1, ABLIM3, ABTB3, ACAT1, ACLY, ACOT11, ACOT12, ACOT13, ACOT4, ACSL6, ACTMAP, ACTRT2, ACVR1C, ACVR2B,
ADA, ADAM12, ADAM28, ADAMTS16, ADAMTS6, ADARB2, ADCY1, ADCYAP1R1, ADD2, ADGRF1, ADH6, ADISSP, ADM2, ADO, AFAP1, AFF1, AFF3, AFF4, AGAP2, AGPAT3, AGXT2, AHCY, AHRR, AICDA, AIF1L,
AIFM3, AIMP1, AK1, AK2, AKAP6, AKR1B1, ALDH16A1, ALDH1L2, ALDH3B1, ALDOB, ALG14, ALPI, ALPK3, ANKFY1, ANKHD1-EIF4EBP3, ANKLE1, ANKRD13C, ANKRD16, ANKRD23, ANKRD33B, ANKRD34A, ANKRD34C, ANKRD52, ANKRD54, ANKS1A,
ANKS4B, ANKS6, ANO6, ANTXR1, ANTXR2, ANXA1, AOPEP, AP3M1, AP3S1, APBB3, APCDD1L, APOBEC3F, APOL6, APOLD1, APPL1, AQP10, AQP5, AQP7, ARF6, ARFGAP1, ARFIP2, ARHGAP12, ARHGAP19, ARHGAP26, ARHGAP31,
ARHGAP42, ARHGEF11, ARHGEF33, ARID1B, ARIH1, ARL11, ARL16, ARL17A, ARL17B, ARLN, ARMS2, ARPC4-TTLL3, ARRDC4, ASAH1, ASAP1, ASTN1, ATAT1, ATF5, ATP10B, ATP11A, ATP11B, ATP13A3, ATP1A2, ATP2A2, ATP2B2,
ATP2B4, ATP2C1, ATP5MC3, ATP5MF-PTCD1, ATP5MG, ATP6V1D, ATP6V1G2, ATP7B, ATXN10, ATXN7, AUTS2, AXL, AZI2, B3GLCT, B3GNT7, B4GALT1, B4GALT2, BACH2, BAG1, BAIAP3, BARX2, BAZ2A, BBLN, BBS1, BCAM,
BCAP29, BCCIP, BCKDHB, BCL2L1, BCL2L14, BCL3, BET1, BET1L, BEX3, BGN, BICD2, BLOC1S1, BLTP3A, BMP7, BMPR2, BPIFB4, BPNT2, BRF2, BRIP1, BRWD1, BSN, BTBD3, BTBD8, BTBD9, BTN3A1,
BTN3A2, C10orf67, C11orf21, C11orf58, C14orf119, C1orf116, C1orf198, C1orf21, C1orf52, C1QTNF3, C1QTNF7, C1RL, C20orf144, C20orf202, C2CD2, C8orf44-SGK3, C9orf163, CA12, CA5B, CA6, CA8, CACNA1A, CACNA1C, CACNA1I, CACNA2D4,
CACNB1, CACNG2, CACNG4, CADM4, CADPS, CALCOCO2, CALM1, CALN1, CAMK2B, CAMK2D, CAMSAP1, CAPN15, CAPN6, CAPNS2, CAPZA2, CARINH, CASK, CBFA2T2, CBLL1, CBX5, CBX6, CCDC122, CCDC126, CCDC170, CCDC22,
CCDC50, CCDC8, CCDC82, CCDC9B, CCL22, CCND2, CCR2, CCR3, CCSAP, CCT6B, CD14, CD200R1, CD34, CD40LG, CD53, CD59, CD5L, CD74, CD84, CD8B, CD96, CD99L2, CDC42, CDC42BPA, CDC42EP1,
CDC42SE1, CDC73, CDH1, CDH22, CDH23, CDH3, CDHR3, CDON, CDR2L, CDV3, CELF2, CELF5, CELSR3, CENPO, CEP104, CEP126, CEP250, CEP43, CEP44, CEP68, CFAP263, CFAP77, CFAP92, CFLAR, CGN,
CHID1, CHL1, CHMP1A, CHMP1B, CHST11, CHST15, CHST7, CHTF8, CIAO1, CIAO3, CILP2, CIMIP5, CIPC, CISD2, CLCN5, CLCN6, CLDN19, CLDN2, CLDN9, CLEC3A, CLEC5A, CLEC6A, CLIC6, CLIP3, CLMN,
CLVS1, CMKLR1, CMTM4, CNOT6L, CNPPD1, CNTN1, CNTN2, CNTN4, CNTNAP1, COG5, COL4A1, COL4A3, COL4A4, COL4A5, COL8A2, COMT, CORO6, COX18, COX19, CPEB2, CPLANE1, CPLANE2, CPM, CPN1, CPNE1,
CR1, CRACD, CRB2, CRCP, CREB5, CREBBP, CREBRF, CRKL, CRTC1, CRTC3, CRX, CRYBB1, CSNK1G1, CSNK2A1, CSRNP2, CSTF2T, CTBS, CTDSPL, CTNNB1, CTNNBIP1, CTNND1, CTNND2, CTNS, CTXN2, CUL2,
CUL4B, CUX1, CUZD1, CX3CL1, CX3CR1, CXADR, CXCL8, CYP20A1, CYP26B1, CYP8B1, CYRIA, CYSLTR2, DACH1, DAPK2, DAZAP2, DBNDD2, DBT, DCAF4L1, DCAF7, DCAF8, DCANP1, DCLK1, DCP1A, DCP2, DCTN5,
DCUN1D4, DDAH1, DDHD1, DDHD2, DDIT4L, DDX6, DELE1, DENND11, DENND1B, DENND5B, DEPTOR, DESI1, DGAT1, DGAT2, DGCR6, DGCR6L, DGKE, DGKI, DGLUCY, DHCR24, DHDDS, DHODH, DHX15, DHX32, DIO2,
DIPK1B, DISP3, DKC1, DLG2, DLGAP1, DLST, DLX4, DNAJB12, DNAJB14, DNAJB2, DNAJB6, DNAJC18, DNMBP, DOCK10, DOCK8, DOK3, DOK6, DOT1L, DPH6, DPYSL3, DRAM2, DRC8, DSEL, DSG3, DSTYK,
DTNA, DUSP5, DUSP7, DVL3, DZIP1, E2F2, EBF1, ECE1, ECT2, EDC3, EDIL3, EEF2K, EEFSEC, EEIG2, EFCAB13, EFCAB14, EFR3A, EFR3B, EGR2, EGR3, EIF1AD, EIF2AK3, EIF4E3, EIF4EBP3, EIF5B,
EIF6, EML5, EMX2, ENDOV, ENO2, ENTPD1, ENTPD5, ENTPD7, ENTREP1, EOLA1, EPAS1, EPB42, EPHA4, EPHB6, EPM2A, EPN2, EPN3, ERC1, ERG, ERGIC1, ERICH3, ERLN, ERMAP, ERMN, ERO1A,
ERO1B, ESR1, ESYT1, ETV5, EVC, EXOC5, EXOG, EXOSC8, EXPH5, EXTL3, EYA3, F11R, FAH, FAM114A2, FAM117B, FAM161A, FAM163A, FAM170B, FAM199X, FAM220A, FAM222B, FAM43A, FAM53B, FAM89B, FAM8A1,
FAM9C, FAT2, FAXC, FBRS, FBXL17, FBXO27, FBXO3, FBXO6, FBXW2, FBXW7, FCRLA, FCSK, FER1L6, FERRY3, FEZ1, FGD6, FGF1, FGFR2, FGL2, FGR, FH, FHL1, FIBCD1, FKBP14, FKBP15,
FKBP4, FLI1, FLOT2, FMNL2, FMNL3, FMO2, FMOD, FNBP1L, FNIP1, FOSL1, FOXD2, FOXH1, FOXN3, FOXN4, FOXO3, FOXRED2, FPGT, FRMD4A, FSCN1, FSD1L, FSTL4, FSTL5, FTSJ1, FUNDC2, FUT3,
FUT4, FUT9, FXN, FXR1, FXYD5, FYB1, FYRD1, FZD3, FZR1, GABRA2, GABRA4, GAL3ST3, GALK2, GALNS, GALNT12, GALNT6, GARRE1, GART, GAS7, GATAD1, GBA2, GBP4, GBP5, GCKR, GCNT3,
GCSAM, GDAP1, GDAP2, GDF11, GDI1, GEMIN5, GEMIN7, GEMIN8, GEN1, GFRA1, GFUS, GGCX, GHDC, GID4, GIN1, GIPC3, GIT2, GK, GLB1L2, GLCCI1, GLI3, GLIPR1, GLIPR1L2, GLIS3, GLTP,
GLYCTK, GNAO1, GNG4, GNL3L, GNPDA1, GNPTAB, GOLGA2, GOLGA6L9, GOLGA7B, GOLM1, GOPC, GORASP2, GOSR2, GPA33, GPANK1, GPATCH3, GPC6, GPER1, GPR146, GPR155, GPR173, GPR3, GPR37L1, GPRC5A, GPRIN1,
GPRIN3, GPSM1, GPX2, GPX3, GPX5, GRAPL, GRIA2, GRIK3, GRIN2B, GRIN2D, GRIN3A, GRINA, GRIPAP1, GRK6, GRM3, GRM7, GTPBP1, GTPBP10, GTPBP2, GTPBP4, GTSE1, GUCA1A, GUCD1, GUF1, GXYLT1,
GYPE, H2AZ2, H2BC11, H2BC18, H2BC21, H2BW2, HACD3, HAND1, HAPLN2, HEG1, HELZ, HEPH, HHIPL1, HHLA1, HIC1, HILPDA, HIP1, HIPK2, HLA-DOA, HLA-DRB3, HLA-DRB5, HMGA1, HMGA2, HMGN2, HMGN4,
HMGXB3, HNRNPA3, HNRNPUL1, HOMEZ, HOXA2, HOXB13, HOXB7, HPDL, HPS3, HPS5, HS2ST1, HS3ST5, HSF5, HSFY1, HSFY2, HSPA5, HSPB7, HSPB8, HTR3A, HYAL3, IBA57, ICA1L, ICAM1, ICOSLG, IDE,
IFI44L, IFIT1B, IFNA8, IFNAR1, IGF2, IGF2BP1, IGFBP5, IGLL1, IGLON5, IGSF11, IKZF4, IL17RD, IL1RAP, IL20RA, IL20RB, ILRUN, IMPACT, INF2, INKA2, INMT, INPP5E, INTS2, IP6K1, IP6K2, IPO9,
IQCB1, IQGAP1, IQSEC1, IRAG1, IREB2, IRF4, IRF5, IRS1, ISG20L2, ISOC2, ITFG2, ITGA10, ITGA11, ITGA4, ITGA5, ITGA9, ITGB3, ITGB8, ITIH6, ITM2A, ITM2C, ITPKB, IYD, JADE2, JAKMIP2,
JAKMIP3, JAZF1, JOSD1, JPH1, JTB, KAT14, KATNAL1, KATNAL2, KAZN, KBTBD12, KBTBD13, KCMF1, KCNA1, KCND1, KCNF1, KCNH1, KCNH6, KCNIP2, KCNJ10, KCNJ12, KCNJ14, KCNJ2, KCNJ4, KCNK3, KCNMB4,
KCNN3, KCNQ3, KCNQ4, KCNQ5, KCNS2, KCTD10, KCTD21, KCTD7, KCTD9, KDM4B, KDM6B, KDSR, KHNYN, KIAA1755, KIF11, KIF19, KIF1A, KIF24, KIF3B, KIF3C, KIF5C, KIRREL3, KIT, KITLG, KLF12,
KLF15, KLF16, KLF6, KLF8, KLHL23, KLHL6, KLHL9, KLK10, KLK11, KLK3, KLK6, KMT2A, KMT2D, KMT5B, KPNA4, KRABD4, KRAS, KRT82, KRT9, KRTAP10-2, KRTAP10-9, KRTAP5-8, KSR2, L2HGDH, LACTB2,
LAMP3, LANCL3, LARGE1, LARP1, LASP1, LBR, LCE2A, LCORL, LDB3, LDHA, LDLRAD4, LDLRAP1, LGALS9, LGALS9C, LGR4, LHFPL2, LHX6, LIF, LIMD1, LIMK1, LINC01465, LINC03042, LINGO4, LIPH, LMAN2L,
LMF1, LMF2, LMLN, LMOD3, LMX1B, LNP1, LONP2, LPAR1, LPIN2, LRATD1, LRCH1, LRIT2, LRP8, LRRC55, LRRC8C, LRRTM3, LRSAM1, LSAMP, LSS, LTAP1, LXN, LY9, LYL1, LYPLA1, LYRM2,
LZTR1, LZTS2, MACC1, MACIR, MACO1, MAFG, MAGOHB, MAK16, MAOA, MAP1B, MAP2, MAP3K5, MAP3K9, MAP4, MAP6D1, MAPDA, MAPK1, MAPK1IP1L, MAPKAPK3, MAPT, MARCHF3, MARCHF5, MARCHF7, MARK2, MAT1A,
MATN2, MATR3, MBD1, MBD2, MBNL1, MBNL2, MBOAT2, MBTPS1, MBTPS2, MC2R, MCAM, MCC, MCM7, MCMDC2, MCRS1, MCTP2, MDFIC, MDGA1, MDM2, MDM4, MED13, MED21, MED29, MED9, MEGF10,
MEN1, METTL15, METTL27, METTL8, MFAP3, MFSD12, MGAM, MGAT5B, MGLL, MIB1, MICAL3, MICU1, MISP, MKI67, MKLN1, MKX, MLF2, MLXIP, MMP13, MMP2, MMP8, MMP9, MMS22L, MNT, MOB3B,
MOCS3, MORC2, MPC2, MPEG1, MPPED2, MPZL2, MR1, MRAP2, MRAS, MRFAP1, MRO, MRPL19, MRPL30, MRPL42, MRPL48, MRPS14, MRPS25, MS4A13, MS4A2, MSANTD2, MSC, MSL1, MSL2, MSN, MT1A,
MT1X, MT2A, MTDH, MTFMT, MTFR1L, MTMR2, MTMR9, MTPN, MTUS1, MTUS2, MTX3, MUC15, MXD4, MYC, MYO10, MYO16, MYO1D, MYO1H, MYO3A, MYO3B, MYO5A, MYOZ3, MYRF, MYSM1, NAA15,
NAA25, NAA30, NAA60, NAALADL1, NAALADL2, NAB1, NAB2, NABP1, NADK2, NAGPA, NAGS, NALF2, NANP, NAV1, NAV2, NAXE, NBL1, NCAPH, NCAPH2, NCMAP, NCOA1, NCOR1, NDOR1, NDUFS1, NEBL,
NECAB3, NECTIN4, NEDD4L, NELL2, NETO2, NEUROG3, NF1, NFASC, NFAT5, NFATC4, NFE2, NFKBIB, NGFR, NHLRC4, NIBAN1, NID1, NIPA1, NIPAL3, NIPSNAP1, NKAIN2, NKD1, NKTR, NKX2-8, NLGN1, NLGN2,
NMNAT2, NOD2, NOL9, NOLC1, NOM1, NOTCH2NLA, NOTCH3, NOTCH4, NPAS2, NPL, NPPB, NR1D1, NR2C2, NREP, NRG4, NRIP1, NRL, NRXN1, NRXN3, NSD1, NSUN4, NTF3, NTN1, NUCKS1, NUDT4,
NUFIP2, NUP50, NUPR1, NXPH3, NXPH4, OAS2, ODF2L, OIT3, ONECUT2, OOSP2, OPA1, OPCML, OPRK1, OPRM1, OPRPN, OR51E1, ORAI2, ORC4, OSER1, OSTC, OTP, OTUD3, OTULIN, OTULINL, OXSR1,
P2RX7, P2RY13, P2RY8, PABIR2, PABIR3, PACC1, PADI2, PADI3, PAFAH1B1, PAG1, PAICS, PAK6, PAN2, PAN3, PAPPA, PAPSS2, PARM1, PARP14, PARVA, PAX1, PAX2, PAX7, PAX9, PBRM1, PBX1,
PBX2, PBXIP1, PCBP2, PCLAF, PCLO, PCMTD2, PCSK6, PDCD6IP, PDE11A, PDE2A, PDGFD, PDGFRB, PDK1, PDK3, PDP1, PDXP, PDZRN3, PEAK1, PEDS1, PEG3, PEX12, PEX19, PFKFB4, PFN2, PGAP2,
PGAP3, PGCKA1, PGLYRP3, PGM2L1, PGRMC2, PHACTR2, PHAF1, PHC1, PHC3, PHF20, PHF21A, PHF21B, PHIP, PHKA1, PHLPP2, PI4K2B, PIGZ, PIK3C2A, PIK3IP1, PIKFYVE, PIP5K1A, PIPOX, PITPNM3, PIWIL2, PKDCC,
PKDREJ, PKM, PKN2, PLA2G12A, PLA2G2F, PLA2G4E, PLA2R1, PLAG1, PLAGL2, PLAT, PLCD3, PLCL1, PLD2, PLEC, PLEKHA6, PLEKHA8, PLEKHH1, PLEKHM3, PLIN1, PLIN2, PLIN4, PLIN5, PLOD2, PLP1, PLP2,
PLXNC1, PM20D2, PNKD, PNMA3, PNOC, PNRC2, PODXL, POFUT4, POGLUT1, POGZ, POLH, POLM, POLR1F, POLR3A, POM121, POM121C, POSTN, POT1, POU2F2, POU4F1, POU4F2, PPARA, PPARGC1B, PPBP, PPFIA4,
PPFIBP1, PPIE, PPIL6, PPM1A, PPM1B, PPP1R12B, PPP1R16B, PPP3R2, PPP4C, PRELP, PRKAB2, PRKAG1, PRKAR2B, PRKCA, PRLR, PRND, PRP4K, PRPF38B, PRPH, PRR29, PRR30, PRRC1, PRRT2, PRRX2, PRSS23,
PRSS33, PRTG, PRUNE1, PRUNE2, PRX, PSAP, PSCA, PSD4, PSMB11, PSMB2, PTAR1, PTCD1, PTCD2, PTCH1, PTEN, PTGDR2, PTGDS, PTGER3, PTGIS, PTGR2, PTP4A2, PTPN14, PTPN3, PTPN6, PTPRE,
PTPRO, PTPRT, PURB, PURG, PUSL1, PXMP4, PXT1, PYCR2, RAB11FIP4, RAB14, RAB23, RAB26, RAB2A, RAB36, RAB3GAP2, RAB5C, RAB7A, RABL3, RACGAP1, RAD18, RAG2, RALGAPA2, RALY, RANGAP1, RAP2B,
RAPGEF2, RAPGEF6, RASAL2, RASD2, RBBP4, RBBP6, RBM23, RBM33, RBMS2, RBSN, RC3H1, RCBTB1, RCC2, RCSD1, RDH12, REEP2, REEP3, REEP4, REG1A, REM1, RER1, RFFL, RFTN2, RGS5, RGS7BP,
RIBC1, RIC3, RICTOR, RIMKLA, RIMS4, RIOX2, RIPPLY3, RMND5A, RNASEH1P1, RNASEH2B, RNF125, RNF144A, RNF157, RNF169, RNF2, RNF212, RNF213, RNF216, RNF40, RNF43, RNF8, RNPS1, ROBO1, RORA, RPA1,
RPF1, RPL15, RPL27A, RPL36A, RPP30, RPS27L, RPS6KA2, RPS6KB1, RPS6KL1, RPTN, RRAGD, RTCA, RTCB, RTKN2, RTL4, RTN4RL1, RTP5, RUNX2, RUSC2, RYR2, SALL2, SAMD8, SANBR, SAP18, SAP30L,
SASH1, SASH3, SCAI, SCMH1, SCN5A, SCN9A, SCRN1, SCUBE2, SCUBE3, SDC2, SDC3, SEC14L2, SEC14L3, SEC16A, SEC22B, SELENOH, SELENOP, SELP, SEMA5A, SEMA6A, SEMA6D, SENP2, SENP5, SENP6, SEPTIN3,
SEPTIN4, SEPTIN7, SEPTIN8, SERBP1, SERPINB2, SERPINB8, SERPINB9, SERPINE2, SESTD1, SETBP1, SETD2, SETD6, SETDB1, SETX, SEZ6L, SFTPA2, SGCB, SGK3, SGPL1, SH2B3, SH2D1A, SH2D5, SH3BP5, SH3BP5L, SH3PXD2A,
SH3RF1, SH3TC2, SHB, SHC1, SHE, SHISA6, SHISA7, SHISAL1, SHOC2, SHROOM4, SIAH2, SIM2, SIPA1L3, SIRPA, SIRT2, SIRT3, SIRT5, SIT1, SIX4, SLAIN2, SLAMF7, SLC10A7, SLC16A13, SLC1A2, SLC1A7,
SLC22A12, SLC22A14, SLC22A6, SLC25A25, SLC25A27, SLC25A30, SLC25A42, SLC25A44, SLC25A45, SLC26A1, SLC26A2, SLC26A9, SLC27A4, SLC2A6, SLC30A4, SLC32A1, SLC35C1, SLC35D1, SLC35D4, SLC35F2, SLC38A1, SLC38A12, SLC38A2, SLC39A9, SLC44A3,
SLC45A3, SLC46A1, SLC47A1, SLC49A4, SLC5A3, SLC66A3, SLC6A17, SLC6A19, SLC6A2, SLC6A6, SLC7A2, SLC7A5, SLC8A1, SLC8B1, SLCO4C1, SLFN11, SLFNL1, SLIT1, SLITRK2, SLITRK4, SMAD2, SMARCC2, SMCO3, SMG1, SMIM21,
SMIM7, SMPD3, SMURF2, SNCA, SNN, SNRK, SNRNP25, SNTA1, SNW1, SNX1, SNX10, SNX11, SNX18, SNX19, SNX29, SNX30, SOBP, SOCS4, SOCS6, SOD2, SOD3, SORD, SOX12, SOX15, SOX17,
SOX4, SP1, SP4, SPAG6, SPATA2L, SPATA33, SPATS2, SPIB, SPINT1, SPINT2, SPOCK1, SPRN, SPTB, SRD5A3, SREBF1, SREBF2, SREK1IP1, SRGAP1, SRGAP2, SRP19, SRSF2, SSH2, SSPN, SSR1, SSX2IP,
ST3GAL1, ST3GAL5, ST8SIA2, ST8SIA3, STAC2, STAG2, STARD8, STAT5A, STAT5B, STEAP3, STIL, STK16, STK17A, STK35, STK38L, STK39, STMN4, STPG3, STRIP2, STRN, STRN3, STS, STUM, STX11, STX17,
STXBP4, SULT2A1, SUN2, SURF6, SUSD6, SUV39H1, SV2A, SV2B, SVEP1, SWT1, SYAP1, SYN1, SYNC, SYNGAP1, SYNM, SYT1, SYT12, SYT2, SYT6, SZT2, TACC1, TACR1, TADA2B, TAF15, TAF8,
TAFA1, TAPT1, TBC1D15, TBC1D22B, TBC1D2B, TBC1D8, TBC1D8B, TBKBP1, TBXAS1, TCEAL6, TCEAL7, TCEANC, TCERG1, TCF12, TCF7, TCFL5, TDRKH, TEC, TECRL, TENM4, TENT5C, TERF1, TERF2, TESMIN, TFAP2A,
TFAP2C, TFAP2D, TFCP2L1, TGFA, TGFB3, TGM4, TIPE3, TKFC, TLCD2, TLCD5, TLL1, TLL2, TLR7, TM2D2, TM4SF20, TMCC2, TMED10, TMED7, TMEM100, TMEM105, TMEM106A, TMEM117, TMEM127, TMEM132B, TMEM14B,
TMEM151B, TMEM154, TMEM164, TMEM169, TMEM17, TMEM181, TMEM182, TMEM185B, TMEM209, TMEM212, TMEM229B, TMEM232, TMEM236, TMEM237, TMEM243, TMEM250, TMEM254, TMEM268, TMEM37, TMEM54, TMEM88, TMLHE, TMOD2, TMPPE, TMPRSS11A,
TMPRSS13, TMT1A, TMTC1, TMTC3, TMX2, TNFAIP8, TNFRSF8, TNNI1, TNPO1, TNRC6B, TNRC6C, TOB2, TOLLIP, TOMM70, TOP1, TOR1AIP2, TOX4, TP53AIP1, TP53INP1, TP53INP2, TPCN1, TPD52L2, TPD52L3, TPGS2, TPM3,
TPP1, TPPP, TPRG1, TPTE, TRA2A, TRAF5, TRAF6, TRAM2, TREML2, TRIM10, TRIM25, TRIM26, TRIM34, TRIM6-TRIM34, TRIM62, TRIM65, TRIM66, TRIOBP, TRIP13, TRIQK, TRMT112, TRMT9B, TRPC1, TRPC5, TRPM3,
TRPS1, TSC1, TSC22D3, TSLP, TSPAN11, TSPAN14, TSPAN2, TSPYL5, TSPYL6, TTC3, TTC7A, TTC9, TTC9C, TTLL3, TTPAL, TUBB4A, TUBG2, TULP3, TUSC2, TXLNB, TXLNGY, TXNDC16, TXNRD2, TYRO3, TYW1,
UBA52, UBE2D4, UBE2E1, UBE2QL1, UBE4B, UBL4B, UBQLNL, UBR5, UBXN4, UBXN7, UHMK1, ULBP1, ULK2, UMPS, UNC13B, UPP2, UROS, USH1C, USP12, USP24, USP38, USP45, UTP14C, VAMP2, VAMP8,
VANGL1, VANGL2, VASH2, VAT1L, VAV2, VAX1, VDAC1, VEGFB, VIPAS39, VMA21, VMP1, VNN1, VPS53, VSIG1, VSIG10, VTI1A, VWA1, WARS2, WASF2, WASF3, WASHC2A, WASHC2C, WDFY1, WDFY4, WDR20,
WDR72, WDR91, WEE2, WFDC13, WIPF3, WNK3, WSCD2, XG, XPA, XPO5, XPR1, XYLB, YBEY, YOD1, YWHAZ, ZBTB1, ZBTB20, ZBTB24, ZBTB44, ZBTB47, ZBTB7A, ZBTB9, ZC3H12B, ZC3H12C, ZC3H4,
ZC3HAV1, ZC4H2, ZCCHC12, ZCCHC14, ZCCHC24, ZCCHC3, ZCCHC8, ZDHHC3, ZFP91, ZFPM2, ZIC1, ZIC5, ZKSCAN8, ZMAT3, ZMYM4, ZNF107, ZNF112, ZNF117, ZNF124, ZNF135, ZNF136, ZNF138, ZNF14, ZNF182, ZNF202,
ZNF208, ZNF213, ZNF214, ZNF230, ZNF233, ZNF24, ZNF253, ZNF257, ZNF266, ZNF267, ZNF273, ZNF275, ZNF276, ZNF28, ZNF3, ZNF302, ZNF324, ZNF324B, ZNF334, ZNF33A, ZNF33B, ZNF343, ZNF365, ZNF37A, ZNF385A,
ZNF416, ZNF418, ZNF419, ZNF43, ZNF430, ZNF439, ZNF440, ZNF445, ZNF468, ZNF479, ZNF48, ZNF488, ZNF493, ZNF506, ZNF512B, ZNF519, ZNF526, ZNF544, ZNF548, ZNF561, ZNF563, ZNF569, ZNF585A, ZNF585B, ZNF589,
ZNF594, ZNF605, ZNF606, ZNF609, ZNF610, ZNF614, ZNF621, ZNF623, ZNF626, ZNF629, ZNF652, ZNF658, ZNF662, ZNF667, ZNF676, ZNF678, ZNF680, ZNF682, ZNF69, ZNF695, ZNF700, ZNF701, ZNF704, ZNF705A, ZNF705D,
ZNF708, ZNF709, ZNF714, ZNF716, ZNF732, ZNF737, ZNF75D, ZNF763, ZNF772, ZNF780A, ZNF780B, ZNF781, ZNF782, ZNF830, ZNF84, ZNF844, ZNF865, ZNF875, ZNF90, ZNF91, ZNF92, ZNHIT6, ZNRF3, ZXDB, ZXDC

Set: hsa-miR-296-3p
